HYDIN (Homo sapiens): relations recorded in curated interaction databases

HYDIN interacts with AGR2 (BioGRID) [PMID 30575818]; CUL3 (BioGRID) [PMID 35563538]; ERRFI1 (BioGRID) [PMID 20351267]; EZH2 (BioGRID) [PMID 27634302]; PDIA3 (IntAct/BioGRID) [PMID 30021884]; PEF1 (IntAct/BioGRID) [PMID 32296183]; PPP1CA (IntAct/BioGRID) [PMID 19389623]; PRKN (BioGRID) [PMID 35256949]; TP53 (BioGRID) [PMID 32807901]; UBC (BioGRID) [PMID 23314748].